Organism: Arabidopsis thaliana
Source: Gene Ontology annotations
Aspect: molecular function
Evidence codes: IBA biological aspect of ancestor; IDA direct assay; IEA electronic annotation; IMP mutant phenotype; NAS non-traceable author statement

Genes annotated directly (3):
- ATR2: enables, IDA PMID:10733884; IDA PMID:9235908; IDA PMID:9449848; IEA; 1 more
- CYP89A9 (cytochrome P450, family 87, subfamily A, polypeptide 9): enables, IMP PMID:23723324
- ATR1: enables, IDA PMID:9235908; IEA; IBA

Complexes and other annotated entities (1):
- Camalexin biosynthetic metabolon complex: enables, NAS PMID:31511315

GO term: NADPH-hemoprotein reductase activity
Catalysis of the reaction: NADPH + H+ + n oxidized hemoprotein = NADP+ + n reduced hemoprotein.
Identifier: GO:0003958
Synonyms: NADPH-ferrihemoprotein reductase activity; NADPH:cytochrome c reductase activity; NADPH:cytochrome P450 reductase activity
Parent terms: is a oxidoreductase activity, acting on NAD(P)H, heme protein as acceptor
